Organism: Macaca mulatta
Source: Gene Ontology annotations
Aspect: biological process
Evidence codes: IBA biological aspect of ancestor; IEA electronic annotation

Genes annotated directly (4):
- ABHD16B (abhydrolase domain containing 16B): involved in, IBA
- ABHD16A (abhydrolase domain containing 16A, phospholipase): involved in, IBA; IEA
- ABHD12B (abhydrolase domain containing 12B): involved in, IBA
- ABHD12 (abhydrolase domain containing 12, lysophospholipase): involved in, IEA; IBA

GO term: phosphatidylserine catabolic process
The chemical reactions and pathways resulting in the breakdown of phosphatidylserines, any of a class of glycerophospholipids in which the phosphatidyl group is esterified to the hydroxyl group of L-serine.
Identifier: GO:0006660
Synonyms: phosphatidylserine breakdown; phosphatidylserine catabolism; phosphatidylserine degradation
Parent terms: is a phosphatidylserine metabolic process; is a modified amino acid catabolic process; is a glycerophospholipid catabolic process
